# ANONYCHIA

Organism: Homo sapiens
Source: DisGeNET, all sources
Class: Congenital Abnormality

Score 0.3 or more (2):
RSPO4, SOX9

Score 0.1 to 0.3 (27):
ACTG2, ATP6V1B2, COL2A1, COL17A1, DSP, ITGA6, ITGB4, JUP, KRT6A, KRT6B, KRT16, KRT17, LAMA3, LAMB3, LAMC2, LMX1B, ROR2, PLEC, WNT7A, TP63, NOG, ZBTB20, RIPK4, TBC1D24, ARID1B,
GRHL2, WNT10A

Score below 0.1, mostly text-mined (1):
HOXA13

UMLS: C0265998
